Set: Motor Cortex-cross-species cluster-Sncg+ GABAergic Neuron 4
Species: Homo sapiens
Database: Enrichr library Azimuth 2023
Set type: marker genes of a cell type
Resource: https://azimuth.hubmapconsortium.org/

Genes (9):
- THSD7A (thrombospondin type 1 domain containing 7A)
- TAFA1 (TAFA chemokine like family member 1)
- SYNPR (synaptoporin)
- GNG12 (G protein subunit gamma 12)
- SNCG (synuclein gamma)
- NR2F2 (nuclear receptor subfamily 2 group F member 2)
- ADAM33 (ADAM metallopeptidase domain 33)
- NDNF (neuron derived neurotrophic factor)
- ARPP21 (cAMP regulated phosphoprotein 21)
